Organism: Homo sapiens
Source: Harmonizome dataset GeneRIF Biological Term Annotations
Set type: biological term
Association: gene-biological term associations from literature-supported statements describing functions of genes
Measurement: association by literature curation

Genes (36):
- ADAMTS13 (ADAM metallopeptidase with thrombospondin type 1 motif 13)
- APOH (apolipoprotein H)
- BHLHE40 (basic helix-loop-helix family member e40)
- BHLHE41 (basic helix-loop-helix family member e41)
- CACNA1F (calcium voltage-gated channel subunit alpha1 F)
- COCH (cochlin)
- CPOX (coproporphyrinogen oxidase)
- CRP (C-reactive protein)
- CTNS (cystinosin, lysosomal cystine transporter)
- EDN1 (endothelin 1)
- EDNRB (endothelin receptor type B)
- EVC (EvC ciliary complex subunit 1)
- FAM20A (FAM20A golgi associated secretory pathway pseudokinase)
- GJA3 (gap junction protein alpha 3)
- HSPA5 (heat shock protein family A (Hsp70) member 5)
- KIT (KIT proto-oncogene, receptor tyrosine kinase)
- LPAR5 (lysophosphatidic acid receptor 5)
- MCOLN1 (mucolipin TRP cation channel 1)
- MDC1 (mediator of DNA damage checkpoint 1)
- MYO7A (myosin VIIA)
- PDCD6 (programmed cell death 6)
- PEF1 (penta-EF-hand domain containing 1)
- PUM1 (pumilio RNA binding family member 1)
- PUM2 (pumilio RNA binding family member 2)
- RFX5 (regulatory factor X5)
- SAA1 (serum amyloid A1)
- SAA2 (serum amyloid A2)
- SBDS (SBDS ribosome maturation factor)
- SLC29A1 (solute carrier family 29 member 1 (Augustine blood group))
- SOD1 (superoxide dismutase 1)
- THBD (thrombomodulin)
- TOPBP1 (DNA topoisomerase II binding protein 1)
- TSHR (thyroid stimulating hormone receptor)
- TUSC3 (tumor suppressor candidate 3)
- UBTF (upstream binding transcription factor)
- VHL (von Hippel-Lindau tumor suppressor)

Gene list: fifth
